GO term: response to virus
Species: Rattus norvegicus
Database: Gene Ontology annotations
Description: Any process that results in a change in state or activity of a cell or an organism (in terms of movement, secretion, enzyme production, gene expression, etc.) as a result of a stimulus from a virus.
Identifier: GO:0009615
Synonyms: response to viruses
Parent terms: is a response to other organism
Child terms with annotated genes: detection of virus (3); defense response to virus (248); cellular response to virus (52)
Aspect: biological process
Evidence codes: IBA biological aspect of ancestor; IDA direct assay; IEA electronic annotation; ISO sequence orthology; ISS sequence or structural similarity; TAS traceable author statement

Genes annotated directly (10):
- Mx2 (MX dynamin like GTPase 2): involved in, IDA PMID:2173790; IEA; ISO
- Mx1 (MX dynamin like GTPase 1): involved in, IDA PMID:2173790; IEA; ISO
- Mst1r (macrophage stimulating 1 receptor): acts upstream of or within, ISO | involved in, IEA
- Oasl2 (2'-5' oligoadenylate synthetase-like 2): involved in, TAS PMID:17024523
- ENSRNOG00000064080: involved in, IBA
- C1h19orf48 (similar to human chromosome 19 open reading frame 48): involved in, IBA
- Zc3hav1 (zinc finger CCCH-type containing, antiviral 1): involved in, IDA PMID:21876179; ISO
- Oas2 (2'-5' oligoadenylate synthetase 2): involved in, TAS PMID:17024523
- Oas1a (2'-5' oligoadenylate synthetase 1A): involved in, TAS PMID:17024523; ISO
- Oas1b (2-5 oligoadenylate synthetase 1B): involved in, ISS

Genes annotated directly: involved in, ISO (31):
Ap1s1, Apob, Aup1, Bcl3, Chrm2, Clu, Dclk1, Ddx3x, Ddx60, Duox2, Eef1g, Eno1, Foxp3, Gata3, Hspb1, Hyal3, Ifit3, Ifitm1, Ifitm2, Ifitm3, Il12a, Nmi, Odc1, Psma2, Rps15a,
Tlr8, Tpt1, Tpt1l2, Tpt1l3, Uri1, Xcl1

Genes annotated directly: involved in, ISS; ISO (9):
Adar, Batf3, Bst2, Eif2ak2, Hyal1, Hyal2, Oas3, Oasl, Rsad2

Genes annotated directly: acts upstream of or within, ISO (27):
- Lyz2 (lysozyme 2)
- Hes1 (hes family bHLH transcription factor 1)
- Muc19 (mucin 19, oligomeric)
- Ext1 (exostosin glycosyltransferase 1)
- Armh3 (armadillo-like helical domain containing 3)
- Gpr146 (G protein-coupled receptor 146)
- Ddx1 (DEAD-box helicase 1)
- Heatr9 (HEAT repeat containing 9)
- Ddx21 (DExD-box helicase 21)
- Lyset (lysosomal enzyme trafficking factor)
- Lcn2 (lipocalin 2)
- Cd2ap (CD2-associated protein)
- Dhx36 (DEAH-box helicase 36)
- Ifng (interferon gamma)
- Epg5 (ectopic P-granules 5 autophagy tethering factor)
- Xpr1 (xenotropic and polytropic retrovirus receptor 1)
- Itgb6 (integrin subunit beta 6)
- Kctd9 (potassium channel tetramerization domain containing 9)
- Rheb (Ras homolog, mTORC1 binding)
- Itgb8 (integrin subunit beta 8)
- Bcl2l1 (Bcl2-like 1)
- Tlr3 (toll-like receptor 3)
- Ifi27l2a (interferon, alpha-inducible protein 27 like 2A)
- Myd88 (MYD88, innate immune signal transduction adaptor)
- Slc38a8 (solute carrier family 38, member 8)
- Mtor (mechanistic target of rapamycin kinase)
- Tlr9 (toll-like receptor 9)

Genes annotated directly: involved in, IEA; ISO (25):
- Acta2 (actin alpha 2, smooth muscle)
- Cct5 (chaperonin containing TCP1 subunit 5)
- Cdk6 (cyclin-dependent kinase 6)
- Cfl1 (cofilin 1)
- Crebzf (CREB/ATF bZIP transcription factor)
- Dhx58 (DEXH-box helicase 58)
- Gtf2f1 (general transcription factor IIF subunit 1)
- Hmga2 (high mobility group AT-hook 2)
- Ifih1 (interferon induced with helicase C domain 1)
- Ifit1 (interferon-induced protein with tetratricopeptide repeats 1)
- Ifit2 (interferon-induced protein with tetratricopeptide repeats 2)
- Ifnk (interferon kappa)
- Il17ra (interleukin 17 receptor A)
- Isg15 (ISG15 ubiquitin-like modifier)
- Isg20 (interferon stimulated exonuclease gene 20)
- Ivns1abp (influenza virus NS1A binding protein)
- Npc2 (NPC intracellular cholesterol transporter 2)
- Pim2 (Pim-2 proto-oncogene, serine/threonine kinase)
- Rig1 (RNA sensor RIG-1)
- Smpd1 (sphingomyelin phosphodiesterase 1)
- Stmn1 (stathmin 1)
- Tbx21 (T-box transcription factor 21)
- Tnf (tumor necrosis factor)
- Tnfsf4 (TNF superfamily member 4)
- Yju2b (YJU2 splicing factor homolog B)

Genes annotated directly: involved in, IEA (6):
Ifne Irak3 Ifi44 LOC102551813 Ifi44l Ifngr1

Further genes annotated to more specific terms (247):
Pycard, Trim15, Gpr108, Rb1cc1, Chmp3, Trim62, Ifna4l2, Trim25, Cxcl10, Serinc3, LOC120103159, Lsm14a, Sting1, LOC120103163, Smurf1, Bcl2, Gbp7, Oas1h, Dicer1, Ifna1l1, Ncr1, Vapb, Nfkb1, Vwce, Nlrp9,
Cxcl9, Trim6, Tbk1, Smad3, Zdhhc1, Stat4, Ddx41, Cxadr, Eif5a, Lyst, Lgals5, Mir181b1, Itgax, Phb1, Trim52, Oas1i, Trim41, Il10ra, Gbp5, Mavs, Oprk1, Slfn9, Ttc4, Hcfc2, Spon2,
LOC100912314, Ripk3, Myo1f, Penk, Ndufaf4, Agbl4, Zcchc3, Garin5a, Trim11, Duox1, Riok3, Trim27, Exosc4, Usp7, Nfkbiz, Gsdme, Wdfy4, Ifnl3, Map3k14, Trim13, Ifnlr1, Irf1, Ifna2, G3bp1, LOC134478918,
Rhot1, Ticam1, Atg5, Usp44, Irf3, Ifi27, Pla2g10, Pde12, Senp7, Ifna16l1, Zmynd11, Serinc5, Dhx35, Cd86, Mid2, AABR07028902.1, Apobec1, Dhx15, Trim80, Zc3h12a, Shfl, Mir181b2, LOC120103160, Prkra, Marchf2,
Card9, Crebbp, Tagap, Pou2af1, Trim65, Exosc5, Trex1, Chuk, Trim31, Ifnl1, Nmbr, Trim8, Trim26, Setd2, Trim59, Ifna4, Ticam2, Ptprc, Nmb, LOC134487076, Trim14, Mlkl, Gbp2, Fadd, Il33,
Cnot7, Trim10, Sftpd, Zdhhc11, Mmp12, Abcc9, Phb2, Nlrp1a, Acod1, Ubl7, Il6, Nlrp6, Usp27x, Lgals8, Gpam, Mapk11, Uap1, Otud4, Tomm70, Traf3, Atg7, LOC100909643, Gli2, Ifngr2, Atg14,
Il21, Trim32, Usp18, Trim5, Mir146a, Rnf185, Pmaip1, Il12b, Bnip3, Ddx56, Mbl2, Plscr1, Irf5, Trim28, S100a6, Rnasel, Cgas, Ikbke, Morc3, Hdac6, Mill1, Bax, Pqbp1, Znfx1, Kcnj8,
Trim21, LOC100912356, Pou2f2, Usp20, Syk, Ncbp3, Skp2, F2rl1, Clpb, Bnip3l, Trim35, Kat2a, Agbl5, Nlrp3, Ube2w, Rnf135, Aicda, Hsp90aa1, Prf1, Cd40, Calr, Stat1, Ifnar2, Irf7, Traf3ip3,
LOC134487077, Dhx16, Aimp1, Cd207, Oas1d, Atad3a, Unc13d, Nck1, Rela, Flt3, Dus2, Atf2, Mir499a, Ube2n, Zbp1, Ifnar1, Trim7, Ifna1, Samhd1, Mov10, Cd8a, Ifna4l1, Tmem120a, Smarca5, LOC134487075,
Pml, Stat2, Tlr7, Tgfb1, Rab2b, Psmb9, Herc6, Apobec3, Atg16l1, Trim56, Traf6, LOC120103158, Pbld1, Usp29, Ncbp1, Rrp1b, Armc5, Ifna5, Fmr1, Ifnb1, Akap1, Rpsa
